PMC3766266-1476-4598-12-70-S2.xlsx-McArdleWilzén 13 Up-Gene ID
Homo sapiens, Enrichr library Rummagene signatures

Study: PMC3766266
Set type: gene sets mined from supplementary tables of open-access papers
Resource: https://rummagene.com/

Labelled up (956):
SRSF3, GMNN, TIMM23B, TIMELESS, TTLL5, POLR3D, EIF3A, ELK1, CCDC47, RBM22, LSM3, LARP4, POLR1C, RANBP1, PPAT, EBP, RPL24, ATIC, FAM13A, ODC1, NCAPG, MBD3, SLC19A2, RPL7A, PRPS1,
UMPS, SMAD3, EXO1, RSL24D1, BCHE, VRK1, PHTF2, CPSF6, DNAAF5, NUCLEOLIN, BIRC5, MAP3K4, RPS9, HOXD3, SLC39A6, JADE3, NFIB, MPC1, ZBED4, CDKN3, RPS15A, ESPL1, EXOSC9, SMCHD1, BNC2,
ZNF561, SACS, GCLC, TFRC, MKRN2, FLNB, TJAP1, GTF3C3, EEF1E1, IPO7, GATAD2A, UTP3, HSPBP1, PAPOLA, CBR4, CCNJ, SEH1L, NETO2, MARK3, UBA52, ABCE1, XPOT, ETF1, CSGALNACT2, RFXANK,
HSPA14, MTR, WDR12, CDC45, SMARCA4, SLIT1, MRPS22, PRSS12, MAK16, RFC3, CKAP2, PTPN13, RFC4, DPY19L4, CEBPZ, GALNT2, TNFRSF21, XRCC1, DLL3, PFAS, HILPDA, FEN1, CCNB2, UBA2, PPRC1,
ST3GAL6, DAZAP1, LIG3, METAP2, HAT1, POLR2H, CKS2, PSMA3, UQCR11, NME4, PSMG1, ANP32B, RPL4, TDRD3, MEX3C, NELFE, PSRC1, HNRNPH3, RPS6, ALDH18A1, LSM2, TKT, POLA1, GART, RBM28,
TMEM165, SUPV3L1, SLBP, RPL14, YEATS4, TRIM28, EEF1D, TTC28, SUSD4, RPRD1A, HSPD1, RAN, SNAPC1, DDX52, TSLIG3A, APTX, RTRAF, KXD1, PABPC1, TATDN2, SDAD1, NEMP1, GINS3, BTF3, MCM6,
GFRA2, RRP9, FAHD2B, PHB2, RAD50, GNL3, ATP5PO, LDHB, MCM2, SACM1L, CPOX, UBE2D3, WRAP53, LRRC37A, CREBZF, METTL3, CENPF, NOL11, UTP25, TIMM13, KIFC1, TPX2, PTTG3P, KEAP1, SHQ1,
TMEM70, FUBP3, DGCR8, E2F3, KIF23, PFKM, SLC7A6, BAMBI, SCML2, EMC2, APOO, DDR2, PTCH1, MID1, SEL1L, RACGAP1, CHODL, TNFRSF10C, UBE2C, SMYD3, CDK2, KIF20A, SMARCA5, RAD54B, MRPL9,
USP6NL, EIF3M, AIMP1, GLB1, CCNL1, TYK2, ATP5MC2, SHMT2, FAM193A, WDR83OS, TCTN3, SPRED2, PRPF38B, ST13P4, PMPCB, SRPRB, TMEM131L, HK2, CNIH4, SMIM7, RRP1B, RPL3, PPA1, LRRC37A2, MRPS27,
BMS1, IARS2, G3BP1, ST13P5, TMEM168, PKD2, YEATS2, KIF4A, CYRIB, RMDN3, GRPEL1, NUSAP1, SNRPF, TNFRSF10A, LAS1L, MSL2, ASS1, GMCL1, MCM3, HNRNPC, TGIF1, PDE8A, HNRNPM, ERLIN1, DDX12P,
MRPL15, GRWD1, CBS, CEP135, ZKSCAN7, WDR3, FBXO5, PARPBP, MCCC1, MELK, RPL36A, QRICH1, TOMM70, ACTL6A, REPIN1, RRP1, LSM4, SLC16A1, PSMD6, NEK4, DHFR, SRRT, FNTA, PKMYT1, PRIM1,
NUP37, CLK2, NUP93, MFN1, METTL4, WRN, AIMP2, POLR2B, KATNB1, CCNI, MINPP1, LSM8, U2SURP, AURKA, HNRNPDL, NOC3L, GINS1, ANAPC10, SLC19A1, ALG8, ACOT13, APEX1, PIH1D1, ALG9, NOP14,
KDM3A, CENPU, SEC31A, CD320, CSRP2, SNRPGP15, PRPF3, RPL18, FANCI, COQ8A, MCM7, ENOPH1, GCDH, HNRNPA1L2, HSPBAP1, YARS2, HOMER1, KIF14, CYFIP1, GPN3, FEZ1, SLC1A5, SLC33A1, NOL7, PPA2,
DLGAP5, HDAC2, HNRNPCL1, RBBP8, SKP2, LRRC37B, INTS12, HOOK2, GOLPH3L, REC8, CUL4A, TP53I11, NR2F1, TMEM43, LPGAT1, AMD1, DDX46, MIS12, DDX39A, LBR, ME2, EIF4EBP1, CNOT6, SNRPA1, SREK1,
GPR19, RRM2, IBTK, TRIAP1, FRYL, BDH1, LRRC37A3, SETMAR, CCT8, KCTD3, RPS7, ROCK1, HNRNPA2B1, PKP4, DAXX, EEF1B2, PRMT5, NPM3, EIF3J, ANP32E, IPO4, PRC1, RACK1, VARS1, LRRC8D,
POGLUT2, SRPK1, RBMX, ARHGAP17, WEE1, MTREX, PRDX6, SYNCRIP, MDN1, RFC1, FAN1, PCCB, ZNF395, SETSIP, SLC6A15, QPRT, POLD1, TMEM39A, EIF3E, NELFA, RPS16, TOP2A, TRIM9, NUP107, MEPCE,
TAF1D, AURKB, TEX10, RNASEH2A, MPST, NDUFA7, LRRC59, CETN3, EIF4E, DUT, RBBP6, NCAPG2, KLHL23, BCCIP, ZNF638, NUP85, DCTPP1, CNBP, SNF8, URI1, HSPE1, TGIF2, FGF2, TK1, RPL10A,
PATZ1, P4HA1, QTRT2, CDC7, ORC6, TTK, ELOVL6, ZNF32, CLNS1A, TOPBP1, TASOR2, COX15, MCM5, NCBP1, BTG3, TP53, MTHFD2, GAR1, ALG6, MED17, DDX21, WDR77, PAICS, DBF4, SLC75A1,
PRDX4, ZBTB1, TSPAN6, MMP1, FOXM1, COPB2, CCNA2, ADSL, ADGRA3, CDCA4, SNRPD1, BUB1, ALG13, PPIF, FBL, KIF18B, CCT4, HLTF, MYBL1, MSH6, UTP14A, NOAZFP, RABEPK, FN1, DUSP4,
SLC30A9, ENTR1, EFS, POLDIP2, SCAP, SETD2, ZCCHC8, UTP6, CEP55, LGR4, EIF3B, NHLH2, KPNB1, LARP7, FARS2, GAL, POLE, NHP2, LSM7, USP7, SPAG5, DHX40, PES1, BLM, PHKA2,
METAP1, CNOT1, POLR1E, HACL2, ENTREP3, SPART, TDP1, RPS3A, MED14, UBXN8, KIT, C5AR1, RAF1, CENPA, RRS1, MBD4, TRAP1, SLC4A7, LRPPRC, EXOSC7, MTFR1, NCAPH, STOML2, SNRPG, DNMT1,
NUP153, IVNS1ABP, ACY1, PSMA5, FAHD2A, IPO5, TMEM33, ARHGEF10, RPL31, ALK, CCT5, MYBBP1A, TMEM97, RPL7, MTHFD2L, POLG2, BUB1B, POGLUT1, AATF, PTRH2, DHX15, OXA1L, MRPS30, CRKL, ANP32CP,
HNRNPA1L3, UBA5, CCNH, SNRPE, MCCC2, PIMREG, LIG1, HNRNPF, GTF2F2, TCF3, CCDC51, DNAAF2, ST13, RBM10, GTF3C2, NUP54, EXOSC4, SSR4, PDIA6, ALMS1, ECT2, DNAJC2, GTPBP4, SCD, TIMM23,
RPL12, PIGA, NUDT10, CCNB1IP1, ANGPTL2, YLPM1, ABCC4, SRP72, SLC5A6, NSD2, RPL17, PIK3R4, PNN, PDS5A, PCNA, ARHGAP19, REXO2, PTDSS1, LRP12, TECR, LSG1, PSME4, TTC33, MED28, RANBP17,
HCFC1, E2F1, CCNB1, SLC20A1, POLD2, SMS, SLC35G2, SQLE, ATP13A3, TBP, CHAF1A, ECPAS, ACAA2, RIF1, HMMR, MRPS2, DDX11L8, TYMS, NAP1L1, RARS1, FASTKD2, TMX1, NAT10, ZNF562, POLD3,
PAXBP1, KIF11, SIAH2, ATP5ME, ZNF112, PRIM2, TNFRSF10D, TENM4, NOP16, CAMKV, UPF2, ANP32A, DDX47, SCAF4, TRIP13, EWSR1, MMADHC, TRAF4, TRMT13, GLB1L2, CHD7, SSRP1, HOXD4, SPDL1, NOL8,
RPLP0, NIF3L1, GUSB, GULP1, SMC4, CCT3, DECR1, HNRNPCL4, DDX54, PMS1, JADE1, HEATR1, CEP192, GMPS, HADH, CAD, H2AZ1, MRPL39, HMGB3, ATR, SLC30A3, RYK, MGA, SLC25A20, SNX5,
MMS19, SRF, KIF22, CLCC1, ARC, ARMC6, SEMA5A, MRPL3, TCP1, KIF4B, SRSF1, RBPJ, MIS18A, GLT8D1, DPH5, GLA, CDC123, RPL19, PIGG, BORA, MFAP4, SEC13, ASNSD1, PPARGC1A, NUDT9,
TRMT1, LGR5, SSR2, LRBA, CCDC59, UBP1, RAD51AP1, WDR46, PDZRN3, UBA3, PTTG1, SF3B3, TOGARAM1, RPLP0P6, PDCD11, POLR2F, OXSR1, KNTC1, ASAP2, NDUFB5, RAI14, SAMM50, ITPR1, STAU2, ECD,
CHORDC1, NFYB, ASPH, TNFRSF10B, SLC25A38, TRAPPC11, PPWD1, MRPL23, IRAK1, TRMO, NCAPD3, GCN1, HINT1, ANAPC1, TCF12, SNRPA, IQCB1, SVIL, PSMG2, LSM14A, PAQR6, OIP5, HAUS3, TCERG1, CDC42EP3,
EIF3H, ABCC1, PCGF3, PLIN2, LAMTOR3, GGCT, DNTTIP2, MYDGF, ARHGEF2, HJURP, LMO3, SPC25, SNRPD2, POLDIP3, SLC25A24, CSTF3, RECQL4, MRPS10, CUX2, HMGA1, MAD2L1, ZNF146, GLDC, ESRRA, DDX50,
MYCN, PLAA, DDX1, HPS4, DDX11, MRPL11, AP1AR, DKC1, MANF, MPHOSPH9, HSPA9, PAQR3, NUP160, HNRNPAB, NUMB, RUVBL1, SAFB, RAD51, EIF2B5, TLK1, XYLT1, INTS13, C1QBP, ARHGAP29, GSPT1,
SINHCAF, FARSA, NUDT11, PEX12, PSAT1, PTTG2, MED7, UFSP2, PUM3, EZH2, DYRK3, FKBP10, KIF15, IMPDH2, KCNN2, MGAT2, RUVBL2, UTP14C, HNRNPD, HNRNPCL2, NUP188, ZNF692, ZNF444, TSFM, HMGB2,
ATP5F1C, SAP30, RET, NUP205, HDGF, PHGDH, PPP2R3C, GRSF1, SCRIB, DESI2, FJX1, NPM1, TRMT11, NUP62, WDR19, METTL13, RPL23, PBK, LDHA, SUPT16H, PABPC3, LTBP1, CSE1L, USP3, AKAP8,
RPS5, FASTKD3, ARF4, SRSF7, COQ2, COLEC12, HACD2, DTL, SRSF2, FRMD4B, ATP10D, CENPE, MYNN, ZC3H14, THUMPD2, HOXD9, ZNF852, TMEM161A, CDK4, MRPS11, DHFR2, AMH, PEX7, TIMM9, AHCY,
LMNB2, GMCL2, NEK2, RPS15, PTBP1, GOT2, SET, DIMT1, TIAM1, HNRNPA1, SLC25A5, P3H4, RPIA, CRTAP, EIF2S1, PENK, PUS7, RBM25, LAPTM4B, UGDH, SMARCC1, PSMB1, SEC23A, PLK4, DONSON,
POP7, LARS2, CLASRP, GTF2E2, SSBP1, SLC35F2, TMEM100, AHCTF1, TIMCC, TMEM135, HOXD10, GEMIN4, MKI67, ORC2, HOMER3, AMMECR1, TENT4A, CHD1L, TAF7, DDX10, YTHDC1, EIF2AK3, SLC39A4, CCT7, LONP1,
ASPM, TRIM24, PGRMC2, BOP1, SPG11, NSMAF, UNG, BYSL, MAP3K8, NDUFAF4, RPL36, ERCC1, IARS1, BRCA1, UPF3B, NDC80, TXNRD1, ARHGEF7, AGPAT5, CDK12, ZNF266, BAZ1A, MTHFD1, NSMCE4A, SDHAF3,
TTLL12, DNA2, HAUS4, BZW2, DSCC1, GGA1
